Gene list: Human papillomavirus 65 E7
Species: Homo sapiens
Database: Enrichr library Virus-Host PPI P-HIPSTer 2020
Set type: human proteins that interact, or are predicted to interact, with a virus or viral protein
Resource: http://phipster.org/

Genes (19):
CLTCL1, SRC, TARS1, SUMO1, ADRB2, BRCA1, EGFR, UBD, SUMO2, ITGA4, ELAVL1, MSN, ARHGEF4, BAG3, FN1, SQSTM1, GRB2, VARS1, EZR
